Organism: Homo sapiens
Source: Rat Genome Database disease ontology annotations
Evidence codes: IAGP association of genotype and phenotype; IDA direct assay; IEP expression pattern

Genes annotated directly (4):
- GGT1 (gamma-glutamyltransferase 1): IEP PMID:1680936
- HLA-DRB1 (major histocompatibility complex, class II, DR beta 1): IAGP PMID:20353806
- CHIT1 (chitinase 1): IDA PMID:19307157
- SLC11A1 (solute carrier family 11 member 1): IAGP PMID:11791966

Shown not to apply (1):
- IL17F (interleukin 17F): no association, IAGP PMID:25431761

Disease: Multibacillary Leprosy
A form of LEPROSY classified by the World Health Organization for the purpose of treatment, based on clinical manifestations and skin smear results. Patients with multibacillary leprosy have six or more lesions with or without positive skin smear results for the causative agent MYCOBACTERIUM LEPRAE. Multibacillary leprosy encompasses borderline lepromatous, midborderline, and lepromatous leprosy.
Identifier: DOID:9005723
Synonyms: Borderline Lepromatous; Midborderline Lepromatous; Multibacillary Leprosies
Parent terms: is a leprosy
